Gene list: MP_PATERNAL_IMPRINTING
Species: Mus musculus
Database: MSigDB 2026.2.Mm, Mammalian Phenotype Ontology
Description: establishment of heritable alterations in the activity of a gene that depend on whether it passed through the paternal germline, but that are not encoded by DNA itself
Exact source: MP:0003123

Members (17):
- Cited1 (Cbp/p300-interacting transactivator with Glu/Asp-rich carboxy-terminal domain 1)
- Phlda2 (pleckstrin homology like domain, family A, member 2)
- Grb10 (growth factor receptor bound protein 10)
- Ascl2 (achaete-scute family bHLH transcription factor 2)
- Cdkn1c (cyclin dependent kinase inhibitor 1C)
- Rasgrf1 (RAS protein-specific guanine nucleotide-releasing factor 1)
- G6pdx (glucose-6-phosphate dehydrogenase X-linked)
- Axin1 (axin 1)
- Ube3a (ubiquitin protein ligase E3A)
- Meg3 (maternally expressed 3)
- Plagl1 (pleiomorphic adenoma gene-like 1)
- Plac1 (placental specific protein 1)
- H19 (H19, imprinted maternally expressed transcript)
- Zfp36l3 (zinc finger protein 36, C3H type-like 3)
- Hells (helicase, lymphoid specific)
- Trappc9 (trafficking protein particle complex 9)
- Gnas (GNAS complex locus)
